Gene set: Glycolysis / Gluconeogenesis
Species: Saccharomyces cerevisiae
Database: YeastEnrichr library KEGG 2019
Set type: genes taking part in a curated pathway

Genes (54):
ACS1, ACS2, ADH1, ADH2, ADH3, ADH4, ADH5, ADH6, ADH7, ALD2, ALD3, ALD4, ALD5, ALD6, CDC19, EMI2, ENO1, ENO2, ERR1, ERR2, ERR3, FBA1, FBP1, GAL10, GLK1,
GPM1, GPM2, GPM3, HFD1, HXK1, HXK2, IRC15, LAT1, LPD1, PCK1, PDA1, PDB1, PDC1, PDC5, PDC6, PFK1, PFK2, PGI1, PGK1, PGM1, PGM2, PRM15, PYK2, SFA1, TDH1,
TDH2, TDH3, THI3, TPI1
